iModulon: GlcC iModulon
Species: Pseudomonas putida KT2440
Database: iModulonDB, dataset precise321
Regulator: GlcC
Function: Glycolate catabolism
Category: Carbon
Overlap with the known regulon: precision 100%, recall 80%
Method: independent component analysis of an RNA expression compendium
Expression variance explained: 0.25%

Member genes:
- glcD (PP_3745): glycolate oxidase, putative FAD-linked subunit [Energy production and conversion]
- glcE (PP_3746): glycolate oxidase, putative FAD-binding subunit [Energy production and conversion]
- glcF (PP_3747): glycolate oxidase, iron-sulfur subunit [Energy production and conversion]
- glcG (PP_3748): conserved hypothetical protein [Function unknown]
